Disease: spinocerebellar ataxia 13
Species: Caenorhabditis elegans
Database: Alliance of Genome Resources disease annotations
Description: An autosomal dominant cerebellar ataxia that is characterized by developmental delay, ataxia, myoclinic jerks, dysarthria, dysphagia and seizure, and has material basis in mutation in the KCNC3 gene.
Identifier: DOID:0050963
Synonyms: autosomal dominant cerebellar ataxia with mental retardation; KCNC3-related condition; SCA13; spinocerebellar ataxia type 13
Parent terms: is a autosomal dominant cerebellar ataxia
Evidence codes: IEA electronic annotation

Associated genes (1):
- shw-1 (BTB domain-containing protein): implicated via orthology, IEA based on KCNC3 (Hsa)
